# letrozole

Organism: Homo sapiens
Source: DSigDB
Evidence: PubChem bioassay activity

Targets (3):
- CYP19A1 (cytochrome P450 family 19 subfamily A member 1): Potency 0.0091 uM; Potency 0.0143 uM
- CYP3A4 (cytochrome P450 family 3 subfamily A member 4): Potency 5.0119 uM
- DRD2 (dopamine receptor D2)
